NAD+ metabolic process
Candida dubliniensis CD36, Gene Ontology annotations

The chemical reactions and pathways involving nicotinamide adenine dinucleotide (NAD+), a coenzyme that interconverts with its reduced form, NADH, in many redox and catabolic reactions.

Identifier: GO:0019674
Synonyms: NAD (oxidized) metabolic process; NAD (oxidized) metabolism; NAD metabolic process; NAD metabolism; nicotinamide adenine dinucleotide metabolic process; nicotinamide adenine dinucleotide metabolism
Parent terms: is a purine nucleotide metabolic process; is a nicotinamide nucleotide metabolic process
Child terms with annotated genes: NAD+ biosynthetic process (4)
Aspect: biological process
Evidence codes: IEA electronic annotation

Genes annotated directly (2):
- POS5 (NADH kinase): acts upstream of or within, IEA
- CD36_86040 (NADH/NAD(+) kinase): acts upstream of or within, IEA

Further genes annotated to more specific terms (4):
CD36_07360, CD36_08000, NPT1, CD36_12310
